Transcription factor: POU3F1 (POU class 3 homeobox 1)
Species: Homo sapiens
Database: TFLink, small-scale evidence

Targets (5):
- HMGB1 (high mobility group box 1): inferred by curator [TRED]; PMID 17202159
- GNRH1 (gonadotropin releasing hormone 1): inferred by curator [TRED, TRRUST]; PMID 9032292, 17202159, 29087512
- OXT (oxytocin/neurophysin I prepropeptide): inferred by curator [TRED]; PMID 17202159
- AVP (arginine vasopressin): inferred by curator [TRED]; PMID 17202159
- IFNAR1 (interferon alpha and beta receptor subunit 1): inferred by curator [TRED]; PMID 17202159
